Gene group: Torc2 complex (TORC2)
Species: Drosophila melanogaster
Database: FlyBase gene groups
Identifier: FBgg0000908
Parent terms: subgroup of Tor complexes (TOR)

Members (4):
Lst8, mTor, rictor, Sin1
